Gene list: response to methylmercury (GO:0051597)
Species: Danio rerio
Database: FishEnrichr library GO Biological Process 2018
Set type: genes annotated to a Gene Ontology biological process

Genes (10):
sod1, tap2c, mt2, sod2, tp53, jun, slc22a4, gadd45ba, baxa, rad51
